Set: propionate
Species: Homo sapiens
Database: Harmonizome dataset GeneRIF Biological Term Annotations
Set type: biological term
Association: gene-biological term associations from literature-supported statements describing functions of genes
Measurement: association by literature curation

Genes (8):
ADRB2, MICB, ANXA1, MICA, CYCS, PLA2G4A, HBA1, HBB
